# PARKINSON DISEASE, LATE-ONSET

Organism: Homo sapiens
Source: Enrichr library DisGeNET
Set type: genes associated with a disease
Resource: https://www.disgenet.org

Genes (92):
HTRA2, GREM1, DRD3, MAPK3, ERBB2, CASP3, PPIG, NFKB1, COL11A2, PTGS2, TBP, ATXN2, SKP1, USP24, SPARC, TOMM40, GSTM1, MBL2, CYP2D6, MTHFR, PRKN, GIGYF2, VPS35, SLC6A3, NR4A2,
CRP, UCP2, ELAVL4, PRDX2, PRRX2, PARK10, MAPT, GBA1, TP53, PLA2G6, PIK3CA, VEGFA, FRA6E, RAD23A, CCN2, FMR1, TGFB1, HSPA5, PIK3CD, DNAJC13, ATXN3, PARP1, GLUD2, IL6, PARK7,
APOE, PRPH2, ATP13A2, LRRK2, TMEM230, PIK3CG, LY6E, PPARGC1A, EIF4G1, CYP20A1, SNCAIP, CCR2, USP40, CCL2, P4HB, TNFRSF12A, ADH1C, TARDBP, VPS29, REM1, SLC6A4, ALB, ARSA, PARK3, HFE,
CIT, COMT, MIR221, SNCA, RHOT1, PIK3CB, COL1A1, DRD2, MAOB, BRAF, AR, CASP4, PENK, LINGO1, MUC1, NFAT5, PINK1
